GO term: uridine catabolic process
Species: Canis lupus familiaris
Database: Gene Ontology annotations
Description: The chemical reactions and pathways resulting in the breakdown of uridine, uracil riboside, a ribonucleoside very widely distributed but occurring almost entirely as phosphoric esters in ribonucleotides and ribonucleic acids.
Identifier: GO:0006218
Synonyms: uridine breakdown; uridine catabolism; uridine degradation
Parent terms: is a uridine metabolic process; is a pyrimidine ribonucleoside catabolic process
Aspect: biological process
Evidence codes: IEA electronic annotation

Genes annotated directly (1):
- UPP1 (uridine phosphorylase 1): involved in, IEA
